# dendrite development

Organism: Danio rerio
Source: Gene Ontology annotations
Aspect: biological process
Evidence codes: IBA biological aspect of ancestor; IMP mutant phenotype

The process whose specific outcome is the progression of the dendrite over time, from its formation to the mature structure.

Genes annotated directly (4):
- smn1 (survival of motor neuron 1, telomeric): acts upstream of or within, IMP PMID:23459934; IMP PMID:25180019
- dcc (DCC netrin 1 receptor): acts upstream of or within, IMP PMID:17182783
- nbeaa (neurobeachin a): acts upstream of or within, IMP PMID:25484298
- ulk2 (unc-51 like autophagy activating kinase 2): acts upstream of or within, IMP PMID:25329151

Genes annotated directly: involved in, IBA (5):
map1aa map1sb mcf2b ntn5 scarf1

Further genes annotated to more specific terms (9):
abitram, btbd3a, btbd3b, ctnna2, ephb3a, prmt8b, rbpms2a, srgap2, tmem106bb

Identifier: GO:0016358
Parent terms: is a neuron projection development; is a anatomical structure development
Child terms with annotated genes: dendrite morphogenesis (9); dendritic spine development (2)
